Organism: Homo sapiens
Source: Gene Ontology annotations
Aspect: biological process
Evidence codes: IDA direct assay

Genes annotated directly (2):
- APOC2 (apolipoprotein C2): involved in, IDA PMID:10727238
- APOA5 (apolipoprotein A5): involved in, IDA PMID:16806135; IDA PMID:18635818

GO term: positive regulation of very-low-density lipoprotein particle remodeling
Any process that increases the rate, frequency or extent of very-low-density lipoprotein particle remodeling. Very-low-density lipoprotein particle remodeling is the acquisition, loss or modification of a protein or lipid within a very-low-density lipoprotein particle, including the hydrolysis of triglyceride by hepatic lipase or lipoprotein lipase and the subsequent loss of free fatty acid.
Identifier: GO:0010902
Synonyms: positive regulation of very-low-density lipoprotein particle remodelling; positive regulation of VLDL remodeling; positive regulation of VLDL remodelling
Parent terms: is a regulation of very-low-density lipoprotein particle remodeling; is a positive regulation of cellular component organization; is a positive regulation of multicellular organismal process
Regulates: positively regulates very-low-density lipoprotein particle remodeling
